Organism: Homo sapiens
Source: Harmonizome dataset GeneRIF Biological Term Annotations
Set type: biological term
Association: gene-biological term associations from literature-supported statements describing functions of genes
Measurement: association by literature curation

Genes (11):
- BRCA1 (BRCA1 DNA repair associated)
- CASP3 (caspase 3)
- CTBP1 (C-terminal binding protein 1)
- EIF3K (eukaryotic translation initiation factor 3 subunit K)
- ELF5 (E74 like ETS transcription factor 5)
- ESR1 (estrogen receptor 1)
- H3C14 (H3 clustered histone 14)
- HLCS (holocarboxylase synthetase)
- KRT18 (keratin 18)
- KRT8 (keratin 8)
- MACROD1 (mono-ADP ribosylhydrolase 1)

Gene set: k18
